# oleate transmembrane transporter activity

Organism: Macaca mulatta
Source: Gene Ontology annotations
Aspect: molecular function
Evidence codes: IEA electronic annotation

Enables the transfer of oleate from one side of a membrane to the other.

Genes annotated directly (2):
- MFSD2A (MFSD2 lysolipid transporter A, lysophospholipid): enables, IEA
- CD36 (CD36 molecule): enables, IEA

Identifier: GO:1901480
Parent terms: is a long-chain fatty acid transmembrane transporter activity
